# paroxysmal nonkinesigenic dyskinesia 1

Organism: Homo sapiens
Source: GenCC gene-disease validity submissions

Genes (1):
- PNKD (PNKD metallo-beta-lactamase domain containing): strong (autosomal dominant, PanelApp Australia) PMID:15262732 PMID:15496428

Identifier: MONDO:0700089
